Factor: NUP98 (nucleoporin 98 and 96 precursor)
Organism: Homo sapiens
Source: GTRD 20.06 (part 3 of 4)
Method: at least one ChIP-seq meta-cluster of the factor in the promoter, -1000 to +100 bp from the transcription start site

Bound genes, continued:
GFOD3P, GFPT1, GFUS, GGA1, GGA2, GGA3, GGCX, GGH, GGNBP2, GGPS1, GGT6, GGTA1, GH1, GHDC, GHET1, GHR, GID8, GIGYF2, GIHCG, GIMAP3P, GIMAP5, GIMAP8, GINM1, GINS2, GINS3,
GIPC2, GIPR, GIT2, GK, GK5, GLB1, GLB1L2, GLB1L3, GLCCI1, GLDC, GLDN, GLE1, GLI4, GLIPR1L1, GLIS3, GLMN, GLO1, GLRA2, GLRA3, GLRX5, GLS, GLT8D2, GLUD1P2, GLYAT, GLYATL1,
GLYCTK, GLYR1, GM2A, GMCL1, GMDS-DT, GMEB1, GMEB2, GMFB, GMFG, GMIP, GMNN, GMPPB, GMPR2, GNA13, GNA15-DT, GNAI2P2, GNAI3, GNAL, GNAO1, GNAO1-DT, GNAQ, GNAT3, GNB4, GNB5, GNG12,
GNG3, GNG5, GNL1, GNL2, GNL2P1, GNMT, GNPAT, GNPDA1, GNPTAB, GNRHR2, GOLGA1, GOLGA2, GOLGA4, GOLGA5, GOLGA8A, GOLGA8B, GOLM2, GOLT1A, GON4L, GOPC, GORAB, GORAB-AS1, GORASP1, GORASP2, GOSR2,
GOT1, GOT1-DT, GP1BA, GP2, GPAM, GPANK1, GPAT3, GPAT4, GPATCH2, GPATCH2L, GPATCH3, GPBP1, GPBP1L1, GPC1, GPC2, GPD1, GPD1L, GPD2, GPI, GPLD1, GPM6A, GPN2, GPN3, GPNMB, GPR107,
GPR108, GPR132, GPR137, GPR137C, GPR146, GPR152, GPR155, GPR158, GPR160, GPR161, GPR162, GPR166P, GPR18, GPR19, GPR199P, GPR3, GPR35, GPR4, GPR52, GPR65, GPR68, GPR75, GPR75-ASB3, GPR85, GPR87,
GPRC5B, GPRC5C, GPS1, GPS2, GPSM2, GPSM3, GPX3, GRAMD1A, GRAMD2B, GRAMD4P8, GRAP2, GRB2, GREB1L, GRHPR, GRIA1, GRID2, GRIK1-AS3, GRIK4, GRIN2C, GRIN3A, GRINA, GRIP1, GRIP2, GRIPAP1, GRK4,
GRK6, GRM2, GRM4, GRM5P1, GRN, GRP, GRPEL1, GRWD1, GSDMD, GSDME, GSE1, GSG1L, GSK3B, GSK3B-DT, GSPT2, GSS, GSTA4, GSTA5, GSTCD, GSTM3, GSTM4, GSTO1, GSTO2, GSTP1, GSTZ1,
GTF2A1, GTF2A1L, GTF2F2, GTF2H2C, GTF2H3, GTF2H4, GTF2I, GTF2IP12, GTF2IRD1, GTF2IRD1P1, GTF3C1, GTF3C2, GTF3C2-AS2, GTF3C3, GTF3C5, GTPBP1, GTPBP2, GTPBP4, GTSE1-DT, GUCD1, GUF1, GUK1, GULP1, GUSB, GUSBP11,
GUSBP5, GVINP1, GVINP2, GYPE, GYS2, H1-10, H1-3, H1-9P, H2AC1, H2AC13, H2AC21, H2AC9P, H2AX, H2AZ1, H2AZ2, H2AZ2-DT, H2BC13, H2BC18, H2BC20P, H2BC9, H3-3B, H3C6, H3C7, H3P1, H3P15,
H3Y2, H4C11, H4C5, H6PD, HABP2, HACD1, HACE1, HACL1, HACL2, HADH, HADHA, HADHBP1, HAND2, HAND2-AS1, HARBI1, HARS1, HARS2, HAS1, HAT1, HAUS2, HAUS4, HAUS8, HAVCR1P2, HBD, HBG1,
HBM, HBP1, HBQ1, HBS1L, HCAR1, HCFC1, HCG18, HCG25, HCG9, HCN3, HCP5, HCRTR1, HDAC1, HDAC10, HDAC2, HDAC5, HDAC6, HDAC7, HDGF, HDGFL1, HDGFL2, HDHD3, HDHD5, HDHD5-AS1, HDIP1,
HDLBP, HEATR1, HEATR5A, HEATR9, HECA, HECTD1, HECTD4, HELLS, HELZ, HEPACAM2, HEPHL1, HERC1, HERC2, HERC3, HERC4, HERC5, HERPUD1, HERPUD2, HES2, HES4, HEXA, HEXB, HEXD, HEXIM2, HEY1,
HFE, HGH1, HGS, HHAT, HIC2, HID1, HID1-AS1, HIF1A, HIF1AN, HIGD1AP8, HIGD2A, HIGD2B, HIKESHI, HILPDA, HINFP, HINT2, HIP1, HIPK3, HIRA, HIRAP1, HIRIP3, HIST1H3B, HIST2H2AA4, HIVEP2, HIVEP3,
HK1, HK2, HK2-DT, HK3, HLA-B, HLA-DMB, HLCS, HLCS-AS1, HLMR1, HLTF, HLX, HMBS, HMCN1, HMCN2, HMGA1, HMGB2, HMGB3, HMGB3P10, HMGB3P14, HMGB3P28, HMGB3P3, HMGB3P31, HMGCL, HMGCR, HMGCS1,
HMGN2, HMGN3-AS1, HMGN5, HMGXB3, HMGXB4, HMHB1, HMOX2, HMX3, HNF1A-AS1, HNF4G, HNMT, HNRNPA0, HNRNPA1P6, HNRNPA2B1, HNRNPA3, HNRNPA3P12, HNRNPA3P7, HNRNPAB, HNRNPC, HNRNPCP10, HNRNPCP6, HNRNPH1, HNRNPH3, HNRNPK, HNRNPL,
HNRNPM, HNRNPMP1, HNRNPU, HNRNPUL1, HOMEZ, HOOK1, HOOK2, HOXB-AS1, HOXB-AS4, HOXB3, HOXC-AS1, HOXC-AS2, HOXC4, HOXC9, HOXD11, HOXD3, HP1BP3, HPCAL1, HPD, HPDL, HPN, HPS4, HRAT17, HRH1, HRH2,
HS1BP3-IT1, HS2ST1, HS3ST1, HS3ST3A1, HS6ST2, HSBP1, HSD11B1, HSD11B1L, HSD17B10, HSD17B11, HSD17B14, HSD17B2, HSD17B3, HSD17B4, HSD17B6, HSD17B7, HSD3B2, HSDL2, HSF1, HSP90AA1, HSP90AB1, HSPA13, HSPA1A, HSPA1L, HSPA4L,
HSPA5, HSPA5-DT, HSPA5P1, HSPA8P7, HSPA8P8, HSPA9, HSPB1, HSPBAP1P1, HSPE1P27, HSPG2, HSPH1, HTATSF1, HTD2, HTR2A, HTR2A-AS1, HTR3A, HTRA2, HTRA4, HTT, HUNK, HUS1B, HUWE1, HYAL1, HYAL2, HYAL3,
HYCC2, HYDIN, HYOU1, IARS1, IARS2, IBA57-DT, IBTK, ICA1L, ICAM1, ICAM2, ICAM3, ICE1, ICMT, ICMT-DT, IDE, IDH1, IDH3A, IDH3B, IDI1, IDO1, IER2, IER5, IFI16, IFI27L1, IFI30,
IFI44L, IFIH1, IFITM1, IFITM3, IFNAR2, IFRD1, IFRD2, IFT122, IFT20, IFT22, IFT25, IFT27, IFT46, IFT52, IFT54, IFT57, IFT70A, IFT70B, IFT74, IFT74-AS1, IFT80, IFT81, IGBP1P3, IGF2BP3, IGF2R,
IGFBP5, IGFL2, IGHV3-25, IGHV4-55, IGHV5-51, IGHV7-56, IGHVIII-13-1, IGKV3OR22-2, IGKV4-1, IGLV1-50, IGLV3-22, IGLV3-32, IGLV6-57, IGLV7-46, IGSF11, IK, IKBIP, IKBKB, IKBKB-DT, IKZF1, IKZF4, IL10RA, IL10RB, IL12A-AS1, IL12RB1,
IL13RA2, IL15, IL15RA, IL16, IL17D, IL17RD, IL17RE, IL18RAP, IL19, IL1A, IL1R1, IL1R2, IL1RN, IL20RB, IL21R, IL22, IL23A, IL32, IL33, IL34, IL40, IL4I1, IL5RA, IL6, IL6-AS1,
IL6R, IL6ST, IL7, IL7R, IL9R, ILDR2, ILF3, ILF3-DT, ILKAP, ILRUN, IMMP1L, IMMT, IMPA2, IMPACT, IMPDH1, INAVA, INF2, ING1, ING4, INHA, INHBA, INIP, INO80, INO80D, INO80E,
INPP4A, INPP4B, INPP5A, INPP5B, INPP5E, INPPL1, INTS1, INTS10, INTS13, INTS14, INTS3, INTS6, INTS6-AS1, INTS7, INTU, INVS, IP6K1, IP6K2, IPCEF1, IPO11, IPO13, IPO4, IPO5, IPO7, IPO8,
IQANK1, IQCE, IQCF3, IQCF5-AS1, IQCH, IQCH-AS1, IQGAP1, IQGAP2, IQSEC1, IRAG1-AS1, IRF1, IRF2BP1, IRF2BPL, IRF3, IRF4, IRF6, IRGQ, IRS2, IRX5, ISG20L2, ISL2, ISM2, ISY1, ISY1-RAB43, ISYNA1,
ITCH, ITFG1, ITFG2, ITFG2-AS1, ITGA2-AS1, ITGA2B, ITGA3, ITGA5, ITGA6, ITGA7, ITGAM, ITGAV, ITGAX, ITGB1BP1, ITGB3, ITGB3BP, ITGB4, ITGB5, ITGB7, ITIH3, ITIH5, ITK, ITLN2, ITPKA, ITPKB-IT1,
ITPKC, ITPR2, ITPR3, ITPRID2, ITSN1, ITSN2, IVD, IWS1, IZUMO4, JADE1, JAK1, JAM2, JAM3, JARID2, JMJD1C, JMJD4, JMJD6, JRKL, JUND, JUP, KANK2, KANK4, KANSL1L, KANSL2, KANSL3,
KAT14, KAT2B, KAT5, KAT6A, KAT7, KAT8, KATNA1, KATNAL1, KATNAL2, KATNB1, KATNBL1, KATNBL1P5, KAZALD1, KAZALD1-DT, KAZN, KBTBD2, KBTBD4, KBTBD8, KCNA7, KCNAB1, KCNAB2, KCNC4, KCNC4-DT, KCND2, KCNE1,
KCNH2, KCNH3, KCNH4, KCNH5, KCNH7, KCNIP1, KCNIP2-AS1, KCNIP4, KCNJ1, KCNJ15, KCNJ3, KCNK1, KCNK15, KCNK4-CATSPERZ, KCNK5, KCNMB4, KCNN2, KCNN3, KCNQ1OT1, KCNQ2, KCNQ4, KCNQ5, KCNRG, KCNS1, KCNT2,
KCP, KCTD10, KCTD13, KCTD16, KCTD18, KCTD19, KCTD2, KCTD21-AS1, KCTD4, KCTD5, KCTD6, KCTD9, KDELR1, KDELR2, KDM1A, KDM1B, KDM2A, KDM2B, KDM3A, KDM3B, KDM4B, KDM4C, KDM4D, KDM5B, KDM5C,
KDM6A, KDM6B, KDM7A, KDM8, KEAP1, KEL, KERA, KHDC1, KHDC1-AS1, KHDC4, KHNYN, KHSRP, KIAA0040, KIAA0232, KIAA0319L, KIAA0586, KIAA0753, KIAA1143, KIAA1191, KIAA1328, KIAA1586, KIDINS220, KIF13A, KIF15, KIF16B,
KIF17, KIF18A, KIF20A, KIF21A, KIF24, KIF25, KIF27, KIF2A, KIF2C, KIF4B, KIF5B, KIF6, KIF9, KIFC2, KIFC3, KITLG, KLC2, KLC4, KLF13, KLF16, KLF6, KLF7, KLHDC2, KLHDC4, KLHDC8B,
KLHL10, KLHL12, KLHL18, KLHL2, KLHL21, KLHL22, KLHL24, KLHL3, KLHL5, KLK11, KLK13, KLK14, KLK15, KLK6, KLK8, KLK9, KMT2A, KMT2C, KMT2E, KMT5A, KMT5AP3, KMT5C, KNCN, KNL1, KNSTRN,
KNTC1, KPNA1, KPNA3, KPNA6, KPNB1, KRABD1-AS1, KRABD3, KREMEN1, KREMEN2, KRIT1, KRT10-AS1, KRT13, KRT15, KRT18, KRT18P13, KRT18P17, KRT18P20, KRT18P26, KRT18P27, KRT18P45, KRT19P3, KRT19P6, KRT27, KRT39, KRT8,
KRT8P11, KRT8P39, KRTAP10-3, KRTAP10-6, KRTAP15-1, KRTAP2-3, KRTAP20-3, KRTAP22-2, KRTAP4-6, KRTAP5-AS1, KRTAP6-2, KRTCAP2, KSR1, KTN1-AS1, KU-MEL-3, KXD1, L1CAM, L34079.3, L3MBTL3, LACTB, LACTBL1, LAMA1, LAMA3, LAMA5, LAMB1,
LAMC1, LAMP2, LAMP3, LAMP5, LAMTOR1, LAMTOR2, LAMTOR4, LAMTOR5-AS1, LANCL1, LAP3, LAPTM4A, LAPTM4B, LARP1, LARP1B, LARP4, LARP4B, LARP7P1, LARP7P4, LARS1, LARS2, LAX1, LBR, LBX1, LCAT, LCLAT1,
LCMT1, LCMT1-AS1, LCN2, LCN8, LCOR, LCORL, LCT, LDHA, LDLR, LDLRAD1, LDLRAD4, LDLRAP1, LEAP2, LEF1, LEF1-AS1, LEFTY1, LEFTY2, LEMD2, LEMD3, LENG1, LENG8, LENG8-AS1, LENG9, LEPR, LEPROTL1,
LETM1, LETMD1, LFNG, LGALS14, LGALS3BP, LGALS8, LGALS8-AS1, LGR6, LHB, LHFPL3-AS1, LHPP, LHX5, LHX9, LIAS, LIFR, LIG1, LIG3, LIMA1, LIMCH1, LIMD1, LIMK1, LIMS2, LIN28B-AS1, LIN52, LIN7B,
LIN7C, LINC-PINT, LINC00158, LINC00174, LINC00200, LINC00222, LINC00240, LINC00297, LINC00301, LINC00303, LINC00307, LINC00339, LINC00343, LINC00383, LINC00426, LINC00427, LINC00458, LINC00466, LINC00484, LINC00515, LINC00533, LINC00539, LINC00592, LINC00606, LINC00615,
LINC00632, LINC00635, LINC00641, LINC00659, LINC00664, LINC00667, LINC00668, LINC00689, LINC00703, LINC00707, LINC00710, LINC00847, LINC00857, LINC00858, LINC00871, LINC00886, LINC00892, LINC00896, LINC00898, LINC00910, LINC00941, LINC00996, LINC01003, LINC01013, LINC01016,
LINC01048, LINC01089, LINC01090, LINC01091, LINC01093, LINC01097, LINC01115, LINC01121, LINC01140, LINC01142, LINC01144, LINC01206, LINC01229, LINC01258, LINC01266, LINC01271, LINC01275, LINC01278, LINC01291, LINC01305, LINC01332, LINC01348, LINC01353, LINC01356, LINC01391,
LINC01393, LINC01398, LINC01409, LINC01410, LINC01433, LINC01435, LINC01443, LINC01444, LINC01448, LINC01502, LINC01535, LINC01565, LINC01569, LINC01572, LINC01607, LINC01623, LINC01625, LINC01635, LINC01671, LINC01681, LINC01694, LINC01704, LINC01718, LINC01737, LINC01783,
LINC01816, LINC01817, LINC01833, LINC01844, LINC01853, LINC01888, LINC01913, LINC01931, LINC01933, LINC01960, LINC01973, LINC01992, LINC02025, LINC02026, LINC02028, LINC02056, LINC02059, LINC02064, LINC02068, LINC02080, LINC02102, LINC02126, LINC02166, LINC02171, LINC02195,
LINC02210, LINC02212, LINC02213, LINC02217, LINC02226, LINC02230, LINC02235, LINC02269, LINC02293, LINC02345, LINC02356, LINC02363, LINC02366, LINC02383, LINC02445, LINC02446, LINC02453, LINC02454, LINC02473, LINC02496, LINC02498, LINC02506, LINC02521, LINC02522, LINC02529,
LINC02532, LINC02541, LINC02577, LINC02583, LINC02596, LINC02612, LINC02722, LINC02725, LINC02734, LINC02737, LINC02739, LINC02742, LINC02756, LINC02762, LINC02831, LINC02840, LINC02889, LINC02908, LINC02912, LINC02955, LINC02971, LINC02987, LINC02995, LINC03002, LINC03011,
LINC03015, LINC03034, LINC03057, LINC03121, LINC03129, LINC03143, LINC03235, LINGO1, LINS1, LIPH, LIPI, LITAF, LLGL2, LLPH, LMAN2, LMBR1, LMCD1, LMNA, LMNB1, LMNB1-DT, LMNB2, LMNTD2, LMNTD2-AS1, LMO2, LMOD1,
LNCATV, LNPEP, LNPK, LNX1, LNX1-AS2, LOC100128093, LOC100128906, LOC100128939, LOC100129344, LOC100130331, LOC100130357, LOC100130731, LOC100133252, LOC100287290, LOC100287430, LOC100287808, LOC100289037, LOC100310782, LOC100419058, LOC100419318, LOC100419700, LOC100419716, LOC100419739, LOC100419806, LOC100419851,
LOC100420066, LOC100420211, LOC100420214, LOC100420569, LOC100420983, LOC100420990, LOC100421202, LOC100421400, LOC100421603, LOC100422189, LOC100422204, LOC100422263, LOC100422418, LOC100422453, LOC100422627, LOC100506929, LOC100507053, LOC100507250, LOC100507562, LOC100533653, LOC100533848, LOC100652758, LOC100652960, LOC100996437, LOC100996696,
LOC101927018, LOC101927020, LOC101927410, LOC101927588, LOC101927608, LOC101927661, LOC101927687, LOC101927702, LOC101927845, LOC101928053, LOC101928796, LOC101928894, LOC101929372, LOC101929408, LOC101929457, LOC101929566, LOC101929609, LOC101930276, LOC102723324, LOC102723364, LOC102723413, LOC102723831, LOC102723944, LOC102724719, LOC105274304,
LOC105369147, LOC105369167, LOC105369995, LOC105370047, LOC105370185, LOC105370532, LOC105370645, LOC105370792, LOC105370921, LOC105370969, LOC105370997, LOC105371062, LOC105371090, LOC105371279, LOC105371296, LOC105371956, LOC105372041, LOC105372266, LOC105372424, LOC105372430, LOC105372705, LOC105372710, LOC105373496, LOC105374516, LOC105374593,
LOC105374645, LOC105374989, LOC105375759, LOC105375976, LOC105376944, LOC105377134, LOC105377489, LOC105377672, LOC105377858, LOC105378066, LOC105378305, LOC105379109, LOC105379327, LOC105379340, LOC107984195, LOC107984643, LOC107984948, LOC107985532, LOC107986178, LOC107986768, LOC107986822, LOC107987282, LOC112268198, LOC112268252, LOC121725015,
LOC122526780, LOC124900187, LOC124900188, LOC124900193, LOC124900196, LOC124900200, LOC124900206, LOC124900207, LOC124900221, LOC124900224, LOC124900230, LOC124900237, LOC124900245, LOC124900270, LOC124900275, LOC124900283, LOC124900296, LOC124900305, LOC124900315, LOC124900332, LOC124900345, LOC124900349, LOC124900351, LOC124900367, LOC124900372,
LOC124900377, LOC124900395, LOC124900402, LOC124900407, LOC124900411, LOC124900427, LOC124900434, LOC124900455, LOC124900473, LOC124900481, LOC124900516, LOC124900525, LOC124900555, LOC124901619, LOC124902081, LOC124902101, LOC124902108, LOC124902629, LOC124902803, LOC124902815, LOC124903101, LOC124903255, LOC124903398, LOC124903420, LOC124903667,
LOC124904048, LOC124904115, LOC124904137, LOC124904242, LOC124904381, LOC124904634, LOC124904642, LOC124904668, LOC124904795, LOC124904863, LOC124904917, LOC124904974, LOC124904986, LOC124905092, LOC124905258, LOC124906339, LOC124906348, LOC124906712, LOC124906892, LOC124907725, LOC124909376, LOC283038, LOC284788, LOC339298, LOC400622,
LOC402229, LOC613206, LOC645266, LOC646828, LOC646870, LOC729254, LOHAN2, LONRF1, LONRF2, LOXL1, LOXL3, LPAR5, LPCAT3, LPIN1, LPIN3, LPO, LPP, LRBA, LRCH3, LRCH4, LRIF1, LRIG2-DT, LRMDA, LRP1-AS, LRP10,
LRP2, LRP2BP, LRP3, LRP4, LRP4-AS1, LRP5L, LRP6, LRPAP1, LRPPRC, LRR1, LRRC14, LRRC24, LRRC27, LRRC28, LRRC31, LRRC34, LRRC37A3, LRRC37A6P, LRRC37B, LRRC43, LRRC45, LRRC49, LRRC4C, LRRC52-AS1, LRRC7,
LRRC71, LRRC8D, LRRC9, LRRCC1, LRRFIP2, LRRIQ3, LRRK2, LRRN4CL, LRRTM3, LRSAM1, LRWD1, LSAMP-AS1, LSM10, LSM14A, LSM14B, LSM4, LSM7, LSM8, LSMEM1, LSP1, LSP1P1, LSR, LTA4H, LTB, LTBP1,
LTBP3, LTBP4, LTBR, LTO1, LUC7L, LUC7L2, LUC7L3, LURAP1L, LY6G6D, LY6G6F, LY6G6F-LY6G6D, LY86-AS1, LY9, LYG1, LYL1, LYPD6B, LYPLA1, LYPLA2, LYPLAL1, LYPLAL1-DT, LYRM4, LYRM9, LYSMD4, LYST, LYVE1,
LYZL4, LZTR1, LZTS3, M1AP, MACC1-OT1, MACF1, MACO1, MACROD1, MACROH2A1, MAD1L1, MAD2L1, MADCAM1, MAEL, MAF1, MAFF, MAFG, MAFTRR, MAGEC1, MAGED2, MAGEF1, MAGI1, MAGI2, MAGI2-AS2, MAGI3, MAGOH-DT,
MAIP1, MAJIN, MAK16, MALAT1, MALT1, MAMDC2-AS1, MAML2, MAML3, MAMSTR, MAN1A2, MAN1C1, MAN2A1, MAN2A2, MAN2B2, MAN2C1, MANBAL, MANCR, MANEAL, MAOA, MAP1A, MAP1LC3B, MAP1LC3C, MAP2K2, MAP2K5, MAP2K5-DT,
MAP2K6, MAP2K7, MAP3K1, MAP3K10, MAP3K11, MAP3K12, MAP3K13, MAP3K19, MAP3K20, MAP3K20-AS1, MAP3K3, MAP3K4, MAP3K4-AS1, MAP3K5, MAP3K6, MAP3K7, MAP3K7CL, MAP3K9, MAP3K9-DT, MAP4, MAP4K2, MAP4K3, MAP4K3-DT, MAP4K5, MAP7D1,
MAP9, MAPK1, MAPK10, MAPK11, MAPK12, MAPK14, MAPK1IP1L, MAPK3, MAPK6, MAPK8, MAPK8IP1, MAPK9, MAPK9-DT, MAPKAPK3, MAPKAPK5, MAPKAPK5-AS1, MAPKBP1, MAPRE1, MAPRE2, MAPRE3, MAPRE3-AS1, MAPT, MARCHF1, MARCHF2, MARCHF5,
MARCHF6, MARCHF6-DT, MARCHF7, MARCHF8, MARF1, MARK3, MARK4, MARS1, MARVELD2, MASP2, MAST1, MAST2, MAST3, MATK, MATN1, MATN2, MATN3, MATR3, MAU2, MAVS, MAZ, MBD1, MBD3, MBD5, MBD6,
MBNL1, MBNL1-AS1, MBNL3, MBOAT1, MBOAT2, MBOAT7, MBP, MBTD1, MBTPS1, MCAM, MCAT, MCCC2, MCCD1, MCF2, MCFD2, MCM2, MCM3, MCM4, MCM7, MCM9, MCMBP, MCMDC2, MCOLN1, MCPH1, MCPH1-DT,
MCRIP2, MCRIP2P2, MCRS1, MCTP2, MCTS1, MCU, MCUR1, MDC1, MDFI, MDH1, MDH2, MDK, MDN1, MEAF6, MEAK7, MECOM, MED1, MED13, MED13L, MED15, MED16, MED17, MED20, MED22, MED24,
MED25, MED28-DT, MED28P3, MED29, MED9, MEF2C, MEF2D, MEGF10, MEGF11, MEGF6, MEIOC, MEIS2, MELK, MELTF, MEMO1, MEN1, MEPCE, MEST, MET, METAP1, METAP1D, Metazoa_SRP, METRNL, METTL1, METTL14,
METTL14-DT, METTL15, METTL16, METTL17, METTL21A, METTL21EP, METTL22, METTL23, METTL25, METTL26, METTL2B, METTL3, METTL8, METTL9, MEX3B, MFAP3, MFGE8, MFNG, MFSD1, MFSD11, MFSD2B, MFSD6, MGA, MGAM, MGAM2,
MGAT1, MGAT4B, MGME1, MGRN1, MGST2, MGST3, MHENCR, MIA2-AS1, MIA3, MIATNB, MIB1, MIB2, MICA, MICAL2, MICAL3, MICALL2, MICU1, MICU2, MIDEAS-AS1, MIDN, MIEF1, MIEN1, MIER1, MIF, MIF4GD,
MIGA2, MIIP, MILIP, MILR1, MINCR, MINDY4, MINPP1, MIPEPP3, MIPOL1, MIR103B1, MIR1255B2, MIR1288, MIR1291, MIR1295B, MIR1302-3, MIR132, MIR135A2, MIR148B, MIR151A, MIR191, MIR193A, MIR2052, MIR2113HG, MIR212, MIR219A1,
MIR301B, MIR302CHG, MIR3115, MIR3120, MIR3122, MIR3124, MIR3142, MIR3168, MIR3174, MIR3177, MIR3187, MIR3188, MIR3190, MIR3193, MIR320C1, MIR323B, MIR335, MIR339, MIR3609, MIR3659HG, MIR3662, MIR3672, MIR3679, MIR374C, MIR376A2,
MIR376B, MIR376C, MIR378A, MIR3908, MIR3914-1, MIR3914-2, MIR3936, MIR425, MIR4257, MIR4258, MIR4300, MIR4304, MIR4308, MIR4309, MIR4422, MIR4422HG, MIR4423, MIR4429, MIR4432HG, MIR4435-2HG, MIR4451, MIR4458HG, MIR4470, MIR4477A, MIR4498,
MIR4514, MIR4515, MIR4519, MIR4521, MIR4530, MIR4531, MIR4637, MIR4638, MIR4650-1, MIR4659A, MIR4663, MIR4664, MIR4690, MIR4698, MIR4703, MIR4704, MIR4706, MIR4716, MIR4726, MIR4727, MIR4734, MIR4736, MIR4754, MIR4768, MIR4778,
MIR4779, MIR4796, MIR4797, MIR4798, MIR485, MIR487B, MIR489, MIR4999, MIR5091, MIR5191, MIR521-1, MIR524, MIR548AA1, MIR548AH, MIR548AL, MIR548AQ, MIR548AW, MIR548AY, MIR548C, MIR550A2, MIR550A3, MIR551A, MIR553, MIR5581, MIR5690,
MIR5691, MIR5697, MIR5699, MIR571, MIR574, MIR578, MIR599, MIR6070, MIR610, MIR624, MIR626, MIR638, MIR642B, MIR644A, MIR654, MIR661, MIR668, MIR670, MIR6718, MIR6720, MIR6740, MIR6772, MIR6806, MIR6821, MIR6865,
MIR6867, MIR6874, MIR6876, MIR6880, MIR7111, MIR7155, MIR762, MIR762HG, MIR7849, MIR8074, MIR8089, MIR875, MIR9-1, MIR9-1HG, MIR924HG, MIR99AHG, MIRLET7I, MIRLET7IHG, MIS18A, MIS18BP1, MISP3, MITF, MKKS, MKLN1, MKLN1-AS,
MKNK1, MKNK2, MKRN1, MKRN3, MLEC, MLF2, MLH1, MLKL, MLLT1, MLLT10, MLLT10P2, MLLT6, MLNR, MLX, MLXIP, MLXIPL, MMAB, MMADHC, MMD, MME, MMEL1, MMP15, MMP17, MMP19, MMP20-AS1,
MMP24OS, MMP25, MMP3, MMP9, MMRN1, MMRN2, MMUT, MNAT1, MND1, MNT, MNX1-AS2, MOB1A, MOB3A, MOB3C, MOB4, MOCS1, MOCS3, MOGAT2, MOK, MON1A, MON1B, MORC2-AS1, MORC3, MORF4L1, MORN1,
MORN2, MORN4, MOSPD2, MOV10, MPC1, MPC2, MPDU1, MPDU1-AS1, MPDZ, MPHOSPH10, MPHOSPH6, MPHOSPH9, MPI, MPP2, MPP7, MPPED2, MPST, MPV17, MPV17L2, MPZ, MPZL2, MR1, MRC2, MRFAP1, MRGPRX1,
MRLN, MRM1, MRM2, MRO, MROH2A, MROH3P, MROH7, MROH7-TTC4, MRPL1, MRPL10, MRPL11, MRPL12, MRPL14, MRPL15, MRPL16, MRPL19, MRPL2, MRPL20, MRPL20-AS1, MRPL24, MRPL27, MRPL30, MRPL32, MRPL34, MRPL35P2,
MRPL36, MRPL37, MRPL4, MRPL42, MRPL46, MRPL48, MRPL49, MRPL51, MRPL52, MRPL53, MRPL53P1, MRPL54, MRPL55, MRPL57P7, MRPL9, MRPS11, MRPS12, MRPS14, MRPS16, MRPS17, MRPS22, MRPS23, MRPS24, MRPS31P5, MRPS33,
MRPS34, MRPS35, MRPS36P5, MRPS5, MRPS7, MRPS9-AS1, MRRF, MRS2P1, MRTFA, MRTFB, MS4A13, MS4A4E, MS4A7, MSANTD2, MSANTD2-AS1, MSC-AS1, MSH2, MSH3, MSH4, MSH5, MSH5-SAPCD1, MSH6, MSI2, MSL3, MSLNL,
MSN, MSR1, MST1, MST1R, MSX1, MT-ND3, MT-ND4, MT-ND4L, MT-ND5, MT-RNR1, MT-RNR2, MT-TF, MT-TG, MT-TP, MT-TR, MT-TV, MT1P3, MT2A, MTA1, MTA2, MTARC2, MTATP6P15, MTATP8P2, MTCH1, MTCH2,
MTCL1, MTCL3, MTCO1P15, MTCO1P17, MTCO1P25, MTCO1P35, MTCO1P44, MTCO2P17, MTCO3P12, MTCO3P15, MTCO3P23, MTCYBP19, MTCYBP23, MTCYBP37, MTCYBP9, MTDHP2, MTERF1, MTERF4, MTF2, MTFR1L, MTHFD1, MTHFD1L, MTHFS, MTHFSD, MTIF2,
MTMR1, MTMR10, MTMR12, MTMR3, MTMR4, MTMR7, MTMR9-AS1, MTMR9LP, MTNAP1, MTND2P14, MTND2P27, MTND3P1, MTND3P12, MTND3P25, MTND4P27, MTND4P6, MTND5P33, MTND6P11, MTND6P5, MTND6P6, MTO1, MTR, MTRES1, MTREX, MTRF1,
MTRF1LP1, MTRR, MTSS2, MTTP, MTURN, MTUS1, MTX1, MUC19, MUCL3, MUS81, MVB12A, MVK, MXD1, MXD3, MXI1, MXRA8, MYB, MYBBP1A, MYBPC1, MYBPC3, MYC, MYCBP, MYCBP2-AS1, MYCBPAP, MYCL,
MYEOV, MYG1, MYH14, MYH16, MYH7B, MYH8, MYL3, MYL4, MYL5, MYL6B, MYL6B-AS1, MYL7, MYO10, MYO15A, MYO16, MYO19, MYO1A, MYO1B, MYO1D, MYO1E, MYO1H, MYO3B-AS1, MYO6, MYO7A, MYO9A,
MYO9B, MYOF, MYOM1, MYOM2, MYOM3, MYPN, MYPOP, MYSM1, MZF1, MZT2A, N4BP1, N4BP2, N4BP2L2, NAA15, NAA16, NAA25, NAA30, NAA35, NAA38, NAA50P2, NAA60, NAA80, NAALAD2, NAALADL2, NABP2,
NACA2, NACC1, NADK, NADSYN1, NAE1, NAF1, NAGA, NAGK, NAGPA, NAGPA-AS1, NANOS1, NANS, NAP1L1, NAP1L4, NAPA, NAPEPLD, NAPG, NARF, NARF-AS2, NARS1, NARS2, NASP, NAT1, NAV2, NBAS,
NBEAL1, NBEAL2, NBEAP2, NBN, NBPF11, NBPF9, NBR2, NCAPD2, NCAPG, NCAPG2, NCBP1, NCBP3, NCF2, NCK2, NCKAP1, NCKAP1L, NCKIPSD, NCLN, NCOA1, NCOA2, NCOA3, NCOA4, NCOA7, NCOA7-AS1, NCOR1,
NCSTN, NDC80, NDE1, NDEL1, NDFIP1, NDFIP2-AS1, NDP, NDRG1, NDRG3, NDST1, NDST2, NDUFA12, NDUFA2, NDUFA3P2, NDUFA6-DT, NDUFAF2, NDUFAF3, NDUFAF4, NDUFAF6, NDUFAF7, NDUFB1, NDUFB2, NDUFB2-AS1, NDUFB4, NDUFB5,
NDUFC1, NDUFC2-KCTD14, NDUFS3, NDUFS5, NDUFS6, NDUFS7, NDUFV2, NDUFV3, NEB, NEBL, NECAB1, NECAB2, NECAB3, NECTIN1, NECTIN2, NEDD1, NEDD4L, NEDD8, NEDD8-MDP1, NEDD9, NEIL1, NEIL3, NEK10, NEK2, NEK2-DT,
NEK5, NEK6, NEK7, NEK8, NELFA, NELFCD, NELFE, NELL2, NEMP2, NEMP2-DT, NENF, NENFP1, NEO1, NES, NET1, NEU3, NEURL1B, NEURL4, NF1, NF1P6, NFASC, NFATC1, NFE2L2, NFE2L3, NFIA,
NFIB, NFIC, NFIL3, NFIX, NFKB1, NFKB2, NFKBID, NFKBIE, NFS1, NFU1, NFXL1, NFYB, NFYC, NGDN, NGLY1, NGRN, NHERF1, NHERF2, NHLRC3, NHLRC4, NHSL1, NHSL3, NICN1, NIF3L1, NIFK,
NIFK-AS1, NIFKP8, NIN, NINJ1, NIPA2, NIPAL1, NIPBL, NIPSNAP2, NIPSNAP3A, NISCH, NIT1, NKAIN1, NKAPP1, NKD2, NKIRAS1, NKIRAS2, NKPD1, NKTR, NKX2-1, NLN, NLRP3, NLRX1, NME2P2, NME4, NME5,
NME7, NME9, NMNAT2, NMNAT3, NMRAL1, NMT1, NMU, NMUR2, NNMT, NOC2L, NOC4L, NOD1, NOL11, NOL12, NOL3, NOL6, NOL8, NOL9, NOP14, NOP16, NOP2, NOP35P1, NOP53, NOP56, NOP58,
NOS2, NOS3, NOSTRIN, NOVA1, NOVA1-DT, NOX5, NOXA1, NPAS2, NPAT, NPBWR2, NPC2, NPFFR2, NPIPB2, NPL, NPLOC4, NPM1, NPM1P30, NPM1P39, NPNT, NPRL3, NPSR1-AS1, NPTX1, NQO1, NQO1-DT, NQO2,
NQO2-AS1, NR0B2, NR1D2, NR1H3, NR1H4, NR2C1, NR2C2, NR2F1, NR2F1-AS1, NR2F2-AS1, NR3C1, NR3C2, NR4A1, NR4A2, NR6A1, NRCAM, NRDC, NREPP1, NRF1, NRG1, NRG4, NRN1L, NRSN2, NRSN2-AS1, NRTN,
NRXN1, NRXN2, NRXN3, NSD1, NSD2, NSD3, NSMAF, NSMCE3, NSMF, NSUN2, NSUN3, NSUN4, NSUN7, NT5C2, NT5C3A, NT5C3B, NT5DC1, NT5DC2, NT5DC3, NTAN1, NTAQ1, NTHL1, NTMT1, NTNG2, NTPCR,
NUAK2, NUB1, NUBP2, NUBPL, NUCB1, NUCB2, NUDT1, NUDT13, NUDT16L1, NUDT17, NUDT21, NUDT3, NUDT5, NUDT6, NUDT9, NUF2, NUMA1, NUMBL, NUP107, NUP133, NUP155, NUP188, NUP37, NUP42, NUP54,
NUP62, NUP88, NUP93, NUP93-DT, NUP98, NUS1, NUTF2, NVL, NWD1, NXF1, NXF3, NXPE1, NXPE4, NXPH3, NXT1, NYAP1, OAF, OAT, OAZ3, OBSL1, ODAD1, ODAD2, ODAD3, ODAD4, ODAPH,
ODC1, ODF2, ODF2L, OFD1, OGA, OGFOD1, OGFOD2, OGFOD3, OGFR, OIP5, OLA1, OLFML2B, OLFML3, OMA1, ONECUT1, OOEP, OPA1, OPA3, OPHN1, OPLAH, OPRL1, OR10C1, OR10D3, OR10J7P, OR10Q2P,
OR10V1, OR10X1, OR13C5, OR13C9, OR13E1P, OR1F2P, OR1N2, OR1Q1, OR2AD1P, OR2AT4, OR2B2, OR2B4P, OR2B7P, OR2B8, OR2D3, OR2F1, OR2G6, OR2H1, OR2I1, OR2K2, OR2L5, OR2M3, OR2R1P, OR2T32P, OR2T6,
OR2W4P, OR2Y1, OR4A3P, OR4D1, OR4G1P, OR4K12P, OR4K17, OR4K2, OR4K5, OR4K6P, OR4U1P, OR4X2, OR51H2P, OR51N1P, OR52I1, OR52I2, OR55B1P, OR5A1, OR5AR1, OR5B17, OR5BL1P, OR5BS1, OR5F2P, OR5G3, OR5G5P,
OR5J1P, OR5J7P, OR5L1, OR5P1P, OR6C4, OR6C72P, OR6D1P, OR6P1, OR6T1, OR6X1, OR7A5, OR7E24, OR7E47P, OR7E59P, OR8D2, OR8D4, OR8F1P, OR8G5, OR8G7P, OR9A1P, OR9A4, OR9I1, ORC2, ORC3, ORC5,
ORMDL3, OS9, OSBP, OSBPL10, OSBPL1A, OSBPL6, OSBPL7, OSBPL8, OSBPL9, OSCP1, OSER1, OSER1-DT, OSGIN1, OSGIN2, OSR2, OST4, OSTCP1, OSTN, OTOL1, OTOP2, OTP, OTUD3, OTUD4, OTUD5, OTUD7B,
OTX2, OVOL1, OXCT1, OXR1, OXSM, OXSR1, P2RX1, P2RX3, P2RX5, P2RX5-TAX1BP3, P2RX6, P2RY1, P2RY6, P3H1, P3H3, P4HA1, P4HA2, P4HB, P4HTM, PAAF1, PABIR2, PABIR3, PABPC1, PABPC1L, PABPC4,
PACRG-AS2, PACS1, PACS2, PACSIN3, PADI6, PAF1, PAFAH1B2, PAFAH1B2P2, PAGE2B, PAGE5, PAGR1, PAH, PAIP2, PAK1, PAK2, PALB2, PALM, PALS2, PAM16, PAMR1, PAN2, PANK1, PANK1-AS1, PANK4, PANX2,
PAOX, PAPLN, PAPOLA, PAQR4, PARAIL, PARGP1, PARK7, PARN, PARP1, PARP10, PARP12, PARP14, PARP2, PARP3, PARP6, PARP9, PARPBP, PATL1, PATL1-DT, PATL2, PAXBP1, PAXBP1-AS1, PAXIP1, PC, PCAT19,
PCAT4, PCBD1, PCBD2, PCBP1-AS1, PCBP2, PCBP4, PCCB, PCDH1, PCDH12, PCDH15, PCDHA1, PCDHA2, PCDHA4, PCDHA6, PCDHA7, PCDHAC2, PCDHB10, PCDHB15, PCDHB18P, PCDHGA10, PCDHGB1, PCDHGB6, PCED1B, PCF11, PCGF2,
PCGF3, PCGF3-AS1, PCGF5, PCGF6, PCID2, PCLAF, PCLO, PCM1, PCNA, PCNP, PCNT, PCNX2, PCNX3, PCNX4, PCOLCE2, PCSK4, PCSK7, PCTP, PCYOX1L, PCYT1A, PDAP1, PDCD10, PDCD2L, PDCD5, PDCD6IP,
PDCL, PDE11A, PDE11A-AS1, PDE4B, PDE4B-AS1, PDE4C, PDE5A, PDE7A, PDE7B-AS1, PDE8A, PDGFC, PDGFRA, PDGFRB, PDHA1, PDHX, PDIA2, PDIA4, PDIA5, PDIK1L, PDK2, PDK4, PDLIM1, PDLIM5, PDLIM7, PDPR2P,
PDS5A, PDS5B, PDSS1, PDSS2, PDXDC1, PDXK, PDXP, PDXP-DT, PDZD2, PDZD7, PDZD8, PDZPH1P, PEAK1, PEBP1, PEBP4, PECAM1, PEDS1, PEDS1-UBE2V1, PENK-AS1, PER1, PER3, PES1, PET117, PEX1, PEX10,
PEX11B, PEX12, PEX13, PEX16, PEX2, PEX26, PEX3, PFDN1, PFDN4, PFDN5, PFDN6, PFKFB2, PFKFB3, PFKFB4, PFKL, PFKM, PFKP, PGAP1, PGAP2, PGAP6, PGBD4, PGC, PGK1, PGLS, PGLS-DT,
PGM1, PGM2, PGM2L1, PGM3, PGS1, PHACTR1, PHACTR4, PHB1P17, PHC2, PHC3, PHETA1, PHF1, PHF12, PHF13, PHF14, PHF19, PHF20L1, PHF21A, PHF3, PHF5A, PHF7, PHF8, PHGDH, PHKA1-AS1, PHKA2,
PHKB, PHKG2, PHLDA1, PHLDB1, PHLDB3, PHLPP1, PHLPP2, PHOSPHO2, PHRF1, PHTF1, PHTF2, PHYH, PHYHIP, PI16, PI4KA, PI4KB, PIAS1, PIAS2, PIBF1, PICALM, PICK1, PIDD1, PIERCE2, PIEZO1, PIEZO2,
PIF1, PIGB, PIGC, PIGK, PIGL, PIGO, PIGO-AS1, PIGQ, PIGT, PIGU, PIGW, PIGX, PIGZ, PIH1D1, PIK3AP1, PIK3C2A, PIK3CA, PIK3CA-DT, PIK3CD-AS1, PIK3IP1, PIK3R1, PIK3R2, PIK3R3, PIK3R4, PIKFYVE,
PINLYP, PIP4K2A, PIP4K2B, PIP4K2C, PIP4P1, PIP4P2, PIP5K1B, PIP5K1C, PIPOX, PISRT1, PITHD1, PITPNA, PITPNM1, PITRM1, PITRM1-AS1, PITX1, PITX1-AS1, PJA1, PJA2, PJVK, PKD1, PKD1L2, PKD1L3, PKD2, PKD2L2,
PKM, PKMYT1, PKN1, PKN2, PKN2-AS1, PKP1, PKP2, PKP4, PLA2G15, PLA2G1B, PLA2G2C, PLA2G4A, PLA2G4C, PLA2G4D, PLA2G4F, PLA2G6, PLAAT1, PLAAT4, PLAC8, PLAC9, PLAGL1, PLAGL2, PLAT, PLAU, PLB1,
PLBD1, PLCB3, PLCD1, PLCD3, PLCG1, PLCXD1, PLCXD2, PLCXD3, PLCZ1, PLD3, PLEKHA2, PLEKHA3, PLEKHA5, PLEKHA8, PLEKHB1, PLEKHF1, PLEKHF2, PLEKHG2, PLEKHG5, PLEKHG6, PLEKHH3, PLEKHM1, PLEKHO1, PLEKHO2, PLGRKT,
PLIN3, PLK1, PLK4, PLK5, PLN, PLOD1, PLP1, PLPBP, PLPP5, PLPP7, PLPPR3, PLPPR4, PLRG1, PLS1, PLSCR2, PLSCR3, PLTP, PLXDC1, PLXNA2, PLXNB1, PLXNC1, PLXNC1-AS1, PMCHL2, PMEL, PMF1,
PMF1-BGLAP, PMFBP1, PML, PMPCA, PMPCB, PMS2P4, PMVK, PNCK, PNISR, PNKP, PNLIP, PNMA8B, PNMT, PNN, PNO1, PNP, PNPLA2, PNPLA6, PNPLA7, PNPLA8, PNRC2, POC1A, POC1B-GALNT4, PODXL, POFUT1,
POFUT2, POFUT3, POFUT4, POGLUT3, POGZ, POLA2, POLB, POLD1, POLD2, POLD3, POLE, POLE4, POLG2, POLI, POLR1A, POLR1C, POLR1E, POLR1H, POLR1HASP, POLR2B, POLR2C, POLR2E, POLR2F-AS1, POLR2H, POLR2J2,
POLR2J3-UPK3BL2, POLR3A, POLR3B, POLR3GL, POLRMT, POM121, POM121C, POMGNT1, POMGNT2, POMT1, POMT2, POMZP3, PON2, PON3, POP4, POP7, POPDC2, POR, PORCN, POT1, POU1F1, POU2F1, POU3F1, POU3F2, POU4F1,
POU5F1B, POU6F1, POU6F2, PPARG, PPARGC1A, PPARGC1B, PPAT, PPCS, PPDPF, PPDPFL, PPEF2, PPFIA1, PPFIA2, PPFIA2-AS1, PPFIA2-AS2, PPFIA4, PPFIBP1, PPFIBP2, PPHLN1, PPIA, PPIAP36, PPIAP38, PPIAP58, PPIAP84, PPIE,
PPIF, PPIG, PPIL1, PPIL3, PPIP5K2, PPL, PPM1A, PPM1B, PPM1D, PPM1F, PPM1H, PPM1K, PPM1K-DT, PPM1L, PPM1N, PPME1, PPOX, PPP1CA, PPP1CC, PPP1R11, PPP1R12A, PPP1R12B, PPP1R12C, PPP1R13L, PPP1R14A,
PPP1R1C, PPP1R2, PPP1R26, PPP1R3B, PPP1R3C, PPP1R3D, PPP1R3E, PPP1R3F, PPP1R42, PPP1R7, PPP1R8, PPP1R8P1, PPP2CA, PPP2CB, PPP2R1A, PPP2R1B, PPP2R2A, PPP2R2D, PPP2R3B, PPP2R3C, PPP2R5B, PPP2R5C, PPP2R5CP, PPP2R5D, PPP2R5E,
PPP3CA, PPP3CA-DT, PPP3CB, PPP3CB-AS1, PPP3CC, PPP4R1, PPP4R2, PPP4R3A, PPP4R3B, PPP5D1P, PPP6C, PPP6R1, PPP6R2, PPP6R3, PPRC1, PPT1, PPT2, PPT2-EGFL8, PPWD1, PQBP1, PRAME, PRAME-AS, PRAMEF20, PRANCR, PRCC,
PRDM1, PRDM10, PRDM10-DT, PRDM16, PRDM4, PRDM5, PRDM8, PRDX1, PRDX2, PRDX5, PRDX6-AS1, PREB, PRECSIT, PRELID2, PRELID3A, PREPL, PREX1, PRICKLE1, PRIMPOL, PRKAA1, PRKAB1, PRKACA, PRKAG2, PRKAG2-AS2, PRKAR1A
